# cardiolipin synthase (CMP-forming) activity

Organism: Candidozyma auris
Source: Gene Ontology annotations
Aspect: molecular function
Evidence codes: IEA electronic annotation

Catalysis of the reaction: a CDP-1,2-diacyl-sn-glycerol + a 1,2-diacyl-sn-glycero-3-phospho-(1'-sn-glycerol) = a cardiolipin + CMP + H+.

Genes annotated directly (1):
- B9J08_001039: enables, IEA

Identifier: GO:0043337
Synonyms: CDP-diacylglycerol-phosphatidylglycerol phosphatidyltransferase activity
Parent terms: is a phosphatidyltransferase activity
